Gene set: leaf (part 2 of 2)
Species: Homo sapiens
Database: Harmonizome dataset TISSUES Text-mining Tissue Protein Expression Evidence Scores
Description: A lateral outgrowth from a plant stem that is typically a flattened expanded variably shaped greenish organ, constitutes a unit of the foliage, and functions primarily in food manufacture by photosynthesis. (BRENDA Tissue and Enzyme Source Ontology, BTO_0000713)
Set type: tissue
Association: protein-tissue associations from automated text-mining of biomedical literature
Measurement: association by text-mining

Genes, continued:
PALLD, NTSR1, KCNE2, KERA, SYNE1, COPS2, MAPK8, OR6B2, CLNS1A, PRCP, RPE65, TNKS, HMBS, GCNT1, PHF12, ZFR, CCDC34, RYR3, NR3C2, TRPM4, CAST, OXTR, MYBPC2, F13B, RAC1,
PPIF, RAC3, ST8SIA2, AGT, GRK2, BECN1, GCNT2, TIGAR, RECQL4, WDHD1, NEB, VPS4A, KCNIP2, FICD, ANGPT4, UBE2H, PSTPIP1, MESP1, TYRO3, FCGR1A, TRPC1, GUCY2C, PPARGC1A, MAPK3, UBE2S,
NUTM1, CDK1, PVALB, LBX1, FANCB, SRPX2, CACNA1C, SOCS3, GYPA, MYL12B, MAN2C1, THRB, YY1, SDHB, DYRK1B, JAK2, SPTA1, MFN2, SOX1, RAPSN, CMAS, PDE5A, FAM170A, TRPC3, TRPC6,
DFFA, FOXO1, ABCG4, HMX3, CDKN1C, PGA3, PGA4, UCP3, ITPR3, ATP2A1, ITPR1, BAD, UCN, UTY, TNNI1, PGRMC2, SOCS2, MAPK7, MYL3, SLC2A4RG, TRO, CTPS1, NPPC, DYSF, ANK1,
ZNF347, AK1, H1-8, ADRA1D, APCS, POU2AF1, NOX4, ADORA1, TMBIM4, ADCY6, SERPINA2, KLF10, FAT2, CACNA1G, PDE4A, AKAP7, GATA6, DDIT3, KCNJ3, KCNA2, HNF4A, PPP3CB, CD8B, AADAT, ADK,
MIXL1, ITCH, NONO, MECOM, FBXL15, CSN3, SGCA, RGS4, CFP, SYNM, IRX4, ERBB4, CKAP5, GHSR, HINT1, HDAC2, TAF8, HCN1, SCN4A, ADRA1A, CABIN1, FGFR1, MAPK9, AKAP1, PAX3,
THAP3, AKT2, CNOT1, CREB1, SS18, GAP43, SCN8A, TRIM72, PSMC6, NFATC4, MST1R, SACS, TFG, SF1, KCNE3, SNN, OLFM2, AAAS, KLF4, ASPH, LY86, MYPN, ILK, CREB3L1, ASRGL1,
BAIAP2, MYH7, EGR1, HIF3A, TWF2, RHD, DLL1, MDM2, NRF1, CYP2J2, EFEMP1, PPARD, SQLE, TBX20, CAPN2, TAMALIN, SGCG, MYL1, FGF5, BANF1, CKM, EIF2AK3, FOXO3, SHKBP1, UTS2,
MAPK1, TPM2, P4HB, ZFPM2, ADIPOR1, ITGB1BP2, IGF1R, TMOD1, BMP10, TAGLN, CA5A, KAT2B, CST4, NEBL, NSF, GATA5, SCN1B, NANOG, NRL, MYOZ1, PDE4D, SMARCA2, WNT11, RAB27B, RPS6,
SLURP1, CORIN, SLC9A1, SH2D4A, MSI1, UBE2N, IFITM5, SEMA3A, DUX4L6, HEY2, SMYD1, DMPK, CFH, SLC6A3, CNTF, FLI1, PAICS, MYOT, PTPN1, SCCPDH, SKI, CACNB2, LRRC10, MMP10, ACE2,
STS, RAC2, CFL2, CHIA, FBRS, RLN1, OPA1, TTYH1, SPRR1A, HOXC6, PTPN3, ARF1, CAPN3, BEAN1, RPL34, HSF1, ATF6, SLC4A4, SYPL2, MLC1, ITGB2, CDK7, FAF2, CACNA1H, PTPN11,
ALDH2, TMX1, RGS3, RAPGEF3, CDK2, ROCK1, MYOM1, UBE2D2, SKIDA1, GBE1, MYL12A, ADRA1B, NAV1, DTYMK, KLK11, NFATC1, FPGT, IFNA17, HRK, DERA, FBN1, NOS1, UCN2, KIFBP, COPB2,
DNM1L, PDE3A, SCNN1G, BMP7, RBM10, POU3F4, TFDP3, AHNAK, PIK3CG, KCND2, APLNR, IRS2, NMU, CTNNBIP1, ROCK1P1, VDR, ERF, RAPH1, NRCAM, DGKZ, LEMD3, KCNAB1, HLA-F, HCG4P11, TBC1D4,
ITPR2, ACTN2, HSPB2, CHPT1, OSTC, STK11, POU2F3, GCOM1, PFKFB1, UCP2, FXN, TRIM55, LOXL2, HLF, EIF4EBP1, FUT2, GPR176, PRKAG2, FKBP4, CLCN3, F2RL1, BTC, ANK3, ACP4, SLC2A4,
PADI4, POPDC2, ULK1, MFN1, CHDH, KCNMB1, ACTN1, HBEGF, CCT4, POPDC1, NPR3, GNA11, HMGCS1, GHRL, TIMP4, CRHR2, ATG7, IL11, MCAM, CD1A, SELENOS, TBX3, ADIPOR2, MAPKAPK2, XCL1,
TBC1D1, ALPK3, SDC2, RGS5, CDC42, EPOR, DAB2, HM13, FHL2, RXRA, NF2, GDF15, HSPA1L, STX4, PSG8, AKAP5, PXN, NUP62, ATP2C1, H1-3, CDK4, ANXA7, HMGCS2, SALL4, RPS6KA5,
MIF, XYLT2, KCNA1, DEGS1, RBM20, GNA15, TCAP, HES3, ATG5, CAVIN4, PAK1, AIFM1, MIA, TRPV1, CDT1, MIRLET7A3, TBX6, HLA-DRB1, STAT1, CXADR, EIF6, PLD3, CEPT1, HSPA1A, GRB2,
XIAP, PRCC, SGCB, TRPC4, CRB1, RBP3, CXCL13, DUX4L8, PREP, KCND3, CAV2, STIM1, IAPP, HDAC1, LDLRAD4, BCL2L13, PROC, MAP1LC3B, SSX2B, RFC1, NR2E3, YIPF1, NANP, CACNA1F, ADGRB1,
RAMP2, DLG1, SIRT3, PLIN5, THAP5, CDKN1A, MAS1, LCMT2, TAFAZZIN, EN2, ADO, NTF3, APAF1, CDH7, LAMP2, PPP1CA, RAMP3, EPHX2, PNPT1, SLC10A1, NPC1, ANXA2, EEF2K, TMEM43, KCNQ5,
MAP2K1, DKK3, CRB2, KIAA1549, HRC, SNRNP27, PPP3CA, RS1, GRID1, NBL1, FSTL1, PSD2, DDX19B, PIK3CB, ADRB3, CTNNA3, BCL2L11, PCSK6, NAA20, TECTA, ATP1B4, FKTN, GJA4, PPP2CA, ECE1,
CHRNA1, TRIM63, CALCRL, SP1, KCNE5, EPB41L1, ENO3, SHROOM3, MYL7, NOX1, SEMA7A, SSPN, TEAD4, FCGR2A, LRP6, PURB, ARNT, CDH19, TXNIP, TGFBI, DEFB1, GJD3, DNPH1, CASP14, MRPL58,
MYH10, PPP1CB, LRIG2, PABPN1, RGS6, ATP6V1H, RFXANK, ZNF354B, KCNK2, CD22, LEPR, PIGT, IFT80, HAVCR1, OXCT2, NAPRT, CHRM2, MYH11, HEXIM1, GSN, BIN1, CAPN15, KCNG2, GRK5, INPP5F,
ZACN, ALDOC, REXO2, PKD1, NOBOX, CLCN2, MTMR14, CHRNA4, MYH2, SGTA, PRKG1, SMYD2, TRPM7, PPP1R1A, KCNE4, CYBA, ANKRD2, SIRT2, KCNQ4, CD7, PRSS21, GYPE, CHRNE, CYP11B2, RAMP1,
ATP6V1F, ALDOB, ACTR2, CCNT1, C4A, TNP1, MYOZ2, DIABLO, ERBB3, PKD1P6, RPL27, TRIM54, STXBP3, BMPR1A, TNFRSF4, CYBB, GJB3, MAP2K7, GCLC, LARP1, ITGA7, FCER2, RETN, TES, ARHGEF12,
SIRT6, PPP3CC, CDK8, EIF4E, PRG4, SLC25A28, KCNN3, GNPDA1, CDK11A, CDK5, PPP2CB, NRAP, ATP6V1E1, NXT1, ACP1, PLCB1, KLF2, AP2B1, EGLN3, PPP5C, ECM1, PPEF1, CACNA2D1, MPI, UGCG,
PNPLA2, MEFV, CPB2, AMPD1, FST, AHNAK2, VGLL4, HCK, CD74, IGFBP5, GLP1R, MAP1B, HSPB6, VAMP3, IL33, RING1, ACTN4, PCCA, TRIM9, TPCN1, KLF15, BBC3, CFL1, CT45A1, MARCKS,
RRAD, CKMT2, JAK1, KCNB2, KLK5, FNDC1, ATP6AP1, SNTA1, HDAC7, RAE1, ORAI1, NFYB, COL17A1, PHPT1, ERN1, VASP, SIRT7, RPL27A, NPDC1, PKN1, CPA1, PHGDH, PPP6C, PRDX3, KIT,
FERMT2, HAX1, ARRB1, PCTP, PALS1, CNTN6, THBS4, TIMP3, DHRS7C, PLA2G2D, IKBKB, CHAF1A, MCM7, VEGFB, SIRT4, PPP1CC, PTPN12, ADORA3, ZP3, GZMM, INSC, RAPGEF4, TBXA2R, OTX2, CYTL1,
SMAD3, FAT3, STAP2, MIR21, THRA, FBN2, AXL, DUOX2, NLRP1, SAV1, ATP1B1, COL10A1, PLA2G6, DUOX1, TMEM182, AGTRAP, PTPRD, JARID2, DDX46, DHFR, KCNN2, NFE2L2, APC2, TNFRSF1B, GPD1L,
MRTFA, CLCA4, S1PR2, AGAP2, FGF21, DR1, PRKCA, IFITM2, RNASE2CP, S1PR3, CHRM1, OBSL1, CDH5, ATP6V0D1, YY2, CREM, POU3F1, CLCA1, SLC8A2, SGK1, LIFR, MASP2, MYBPH, KCNA6, MPDZ,
F2R, ARF6, KLK8, WNT3A, PAM, KLHL2, CCND3, FBXO25, HCN3, TAL1, IGF2R, RPS8, CLCA2, CPT2, RPS6KA1, PIGH, PNKD, CRIP3, AHCYL2, IL18, TRPC5, BIRC5, IMPG1, COX4I1, TMOD4,
DYNLT1, SLC3A2, RFC2, SRSF2, TBX2, IL17C, SFI1, P2RX1, EPHA7, TCF3, FGF16, JUND, EDN3, XPO1, MAPK11, SPINT1, PTCH1, CHKB, ATP2A3, ZYX, NTF4, RHEB, PCDH9, HSPBP1, LDHAL6B,
TBK1, P2RY2, SAR1A, PPP4C, LRRC39, RHCE, DLEC1, XBP1, SOX6, SMOC2, KRT4, DPYSL4, SIRT5, PTP4A2, UBTF, BNIP3L, RHOD, CCNA2, SLC38A2, ROBO2, LMNB1, PCDH11Y, JPH1, C9, HAS3,
SLC25A4, TCF21, TRPV2, AIRE, FGD1, LNPEP, MYMK, FADD, POLR1A, AGFG2, RPTOR, CKB, GRAP, IRX5, ITGAX, ATP2B4, MYH3, TNS1, GPIHBP1, STXBP4, S1PR1, NFATC2, FNDC5, PCDH17, PDP1,
POPDC3, EIF2S1, ATF2, PCDH11X, SMR3A, MMUT, CBLIF, CCNDBP1, NAMPT, DERL3, YKT6, DAD1, PSPC1, PITX2, RO60, RAB10, PMEL, TARBP2, EZR, FHL1, RANGRF, EDNRB, NFYA, WDR26, ANG,
MATN3, ABHD16A, E2F1, MYC, CIB1, TAB1, RGS16, ERG, CHURC1, RAP2B, RAB1B, FBXL22, MIR133B, RBM24, MYH4, AOC2, ARL2BP, OSTN, ARF3, DPT, MAG, APPL1, LMCD1, CXCL3, AKAP3,
AKR1B1, CENPV, CEBPZ, LAMA2, TNXB, TNXA, ESRRA, SCN3B, PURA, P2RY6, ABCA4, SREBF1, ATF4, IGLV2-8, ORC3, PDCD7, NR0B1, GABARAPL1, IL3, CRABP2, HSD17B6, CCDC27, SOX17, CCN4, AHCYL1,
VIPAS39, CCDC9B, CANX, CREB3L4, TFEB, NMS, AMPD3, SSR3, FKRP, HDAC3, CTNNA1, MAOA, MKRN1, MLF1, DEXI, BTK, FOSB, MYLK3, AGRN, CDH16, CTSS, MEOX1, DUT, SNHG12, GYG1,
BIRC3, MTM1, ROBO1, SLMAP, ABCC9, PTK2B, AKAP17A, FGF11, RPS6KA2, RBM4, EP300, COL6A1, VAX1, YARS2, MYOZ3, SORBS2, BCL6, HTR1E, CRH, DCLK2, CASP2, VDAC1, CYLD, TXN2, ARHGAP4,
LDHAL6A, FYN, M6PR, RLBP1, CUTA, PEX10, NFIC, IRAK1BP1, LMAN1, NFIX, MAN1B1, ZFP14, TPR, DPP6, FAT1, FAT4, SDC4, SERPINA6, SMTN, COL15A1, PCDH1, SUV39H1, TDP1, PDLIM3, GIPC2,
LIPE, HDC, BIRC2, UCP1, RAB4A, FOSL1, RASD1, FOXK1, GPX3, TUBG1, EMX2, DTNB, AGTR2, UNC45B, TEAD1, ETV6, DERL1, SHE, HSPA5, NMT1, RNF31, OSM, MYH9, CTRB2, GGN,
H2AC20, TXNRD2, H2AC18, H2AC19, PRSS58, ZNF667, CCNB1, TRPM5, MBL2, CFHR1, ATP6AP2, TERT, PKD2, RNF13, DUSP6, NACA, POLDIP3, COPRS, SIMC1, KCNQ2, NOCT, PZP, TXNL1, STX1A, ROCK2,
BHLHE23, GCH1, KCNK3, CSMD1, SULT4A1, CTRB1, MARK3, SLC18A3, PCBD1, MSRA, USO1, MT2A, MMP11, NARF, ADSS2, QPRT, BAG3, SLC16A1, FCGR3A, PMP2, LSM5, MITF, RPS2, USP5, CTTN,
NR4A1, ASPSCR1, BTAF1, TRHDE, SLC29A1, C1R, SMPD2, GDF5, LCMT1, CYP19A1, ITGB1, CNTN3, UQCRFS1, PMCH, FKBP2, THEM5, UTS2R, POLR1C, TRAPPC9, CD177, RBMS1, CPT1A, E2F4, PROKR1, PLA2G4A,
CTNND1, PLTP, SPPL2C, PTGER4, CDC37L1, NR2F6, RCAN2, DENND4C, PHLPP2, CDA, MAGEE1, JDP2, H1-2, CDKN1B, MREG, ANGPTL4, GYPC, MAPDA, MYOF, NCBP1, ADAM12, SNTB2, CSK, FOXD3, DYRK1A,
TLE5, SHOX2, COL7A1, RBP1, PRPS2, ABCC2, RDH8, WNT2, TUFT1, CTH, FMOD, ATP1A1-AS1, ADAM17, C1S, PPP1R11, TANC1, FADS2, PLCG1, TFB2M, ATF3, HNMT, HRH2, RSPO3, SARS1, SCGB1D1,
RPS14, UNC13B, UROS, PCDHGC3, CLEC3A, RALA, NOL3, CELF1, REL, PKP4, CISH, PRSS3, KCNAB2, TRIM21, C1QTNF6, SPAG7, GDF7, DSPP, USP19, SIRPA, CSRP2, S1PR5, FBXO17, APEH, SLITRK1,
IFT122, MC1R, CFB, PPP1R12C, MLNR, CRB3, TFAP2C, ATXN3, FOXP2, CTNNA2, IGLV1-50, NQO1, CTNS, FOXG1, MRC2, CAMTA1, C1QTNF9, GNE, PRDM16, FBXW7, POLL, MAP2K6, PSMA2, PDZD4, KCNG1,
CARTPT, HTRA2, MIRLET7C, MAP1A, SPG11, IRX1, UBE3A, PTPRS, TFF1, PSPH, IL18BP, CD33, DBNL, EPX, PPM1K, TNFSF10, LIMS2, KCTD6, RCC2, ZNF484, RHOQ, SEPTIN4, TBX4, RIMS3, GPR17,
UGT1A6, CAMK2D, FURIN, ADGRG6, TEAD2, COX15, DIPK2A, PSMB7, CTXN3, CRMP1, CLEC2B, THRSP, AQP5, PRPS1, SDR16C5, CACNG7, LIMS3, FSTL3, MAGEC1, LUZP6, NAALAD2, COBL, ACOT1, SH3BP5, YWHAH,
SELENBP1, NPTX2, ENPP2, SMARCA4, CLEC10A, GPBAR1, DAPK3, AKAP10, IBSP, LTBP1, NUMB, AVPR2, GIN1, FLCN, HOMER1, TXNDC9, MT3, CXCR4, ACOT2, SMC3, MYH1, PRPF3, MINK1, MYLK4, CLNK,
SELENOI, ARMC3, OR51E1, CACNB1, PMP22, CLPX, INPP5B, GADD45G, KIF1B, TOE1, JAZF1, GATA2, SLC43A2, NUCLEOLIN, CCNT2, HNRNPDL, SERHL, HADH, MPP3, KCNB1, HSPB7, PDE4B, FBXW10, S100A6, MSX1,
PSMD13, CRTAC1, PTH2, PLEC, ADD1, GBP3, KCTD5, PATE1, LDHA, RIPOR2, MCCC1, STAR, SDS, HLCS, MRPL39, NDUFB5, OSMR, CRHR1, BDKRB1, GINS3, SFRP2, MYH7B, ISX, VANGL2, PGLYRP1,
NGB, HOXB3, RASA1, TSPAN7, CEBPD, VKORC1, TGFBR1, HRG, MTTP, HADHB, ITIH3, NEURL2, CPOX, SLC16A4, PDE1C, SGK3, PIAS1, CNP, TRPM6, COL2A1, FUCA1, KCNG3, CITED4, SMS, ETV4,
HNF1A, PPAT, ATAD3A, SLC29A4, E2F3, NXN, MKNK1, APOA1, HADHA, KYAT1, DYNLT4, PDHX, LMX1A, CDH17, ABRAXAS2, TMEM88, FYRD1, CNTN1, PSG2, NSG2, LSAMP, STX6, SPRY1, CD163L1, LRG1,
TACR1, ACVR2B, NCS1, LDHB, DPYSL3, CRK, TRPV4, MYO18B, SOD3, PPP1R3C, LIPF, PLCB2, STK38, KLHDC2, HNRNPC, TLX1, TINF2, SLC8B1, BSCL2, MVD, IKZF3, PNMT, THEM4, ARSA, ERO1B,
TMEM132D, IGFN1, WNT5A, LGALS13, FGF4, EPHB3, DDX47, COX6A2, ECHDC2, OVCH1, CREBBP, ERCC1, NINJ1, PLIN1, PFAS, SSB, MAP4K3, SLC39A6, JUNB, GP1BA, NPB, CUL2, OR5AC2, VIT, RNF25,
AQP7, LDHC, CAVIN1, PPIB, SLC16A3, PANX2, CNST, SERPINH1, SNRPA, BTG3, AKAP9, CNN1, SQSTM1, USF1, HUNK, AMOTL2, TRAC, SELPLG, NHLH1, RNF112, APRT, CAPNS1, SCN2B, COX11, ROBO3,
MMP26, LHX2, FOXM1, EPHA6, SNW1, EIF3C, PDLIM5, HSPB3, HAPLN1, ADM2, CSRNP3, PGM5, ADH7, ADAMTSL3, QTRT1, IGLL1, DPYD, TBCB, HSPB1, NEDD4L, DPP9, HLA-G, PTGFR, ELAVL3, TACSTD2,
HSD11B1, CAMK1, SEMA3C, PTBP2, SLC1A5, TSPAN10, DUSP5, EPAS1, HRH1, ACLY, ID2, NUP214, GPATCH8, THBS2, TNMD, LITAF, ADD3, RAB8A, CSNK2B, LARP6, TYK2, PLA2G10, PLA2G2A, ATG4C, JAG1,
ASB15, NTN1, DDAH1, FKBP1B, PLCL1, HACL2, MIA2, MS4A8, ACOX1, CASZ1, DNAJC5, PDCD4, MTG1, SLAMF8, GRN, TICAM2, OIT3, DEFA5, CYTH1, DOCK9, IGHMBP2, KCNK10, DDN, CDC37, RELA,
UPRT, SPTLC2, KL, AKT3, BHLHE41, RPS27, CD276, DDIT4, CENPF, OAF, VGLL3, DLX5, GATAD1, HAPLN4, TPBG, MIR22, TDG, MYL11, GOLGA2, GSK3A, IFT20, RPL7A, ACVR1B, CYS1, TSSK6,
METTL13, PTK2, CD46, TPP1, PARM1, KLRC3, PRPF39, SNED1, SSX1, PTGIR, NEUROD1, PAAF1, PDE7A, PIK3C3, NAP1L1, MSC, BCL2A1, PINK1, CCL13, NBPF1, SELENOW, SERPINA9, DHRS2, DDC, TFE3,
TGM4, RAB2A, OSBPL8, YOD1, RIMS2, ICAM2, SARDH, MYL10, FGF13, ADGRL3, P4HA2, ST13, IFT140, ATM, ACADVL, ITGAE, IDH3G, MID1IP1, ERAS, S100P, PCSK9, HPD, NEXN, RPL39L, PACSIN1,
DUSP1, ZIC2, E2F5, DNAI2, ARPC3, DSE, SLC29A2, TSLP, SIL1, KLK10, ASCL2, EIF5, PLD1, UCN3, ACSS3, CLIC2, CNR1, COX6A1, PTCD2, RAB18, SNRNP40, TPSG1, SHF, TNFRSF8, TLX3,
COIL, FGF17, HSD11B2, SNAP23, CYP4B1, FOXA2, TLR5, TP53BP2, EXO1, FEV, PRLH, CXCL5, UCK1, HMOX2, VEZF1, NFKBIZ, STX8, MINDY3, CAMK4, PHB1, SPTB, UCKL1, TIPARP, SHC3, KAT5,
KCNA3, SOX10, GNB1, OXCT1, FRG1, TRPC7, FGF9, EHD3, KNL1, INPP5A, DPYSL5, GJC3, NLRP3, PAX1, RAX, SGCZ, GTF2H5, MCL1, IL5, AKR1C4, LPCAT1, ID3, TLR1, MASP1, SMN2,
CDYL, NPSR1, UGT1A3, IDH3A, FEZF2, ELAVL2, E2F6, HFM1, LAMA4, RGN, OR10K2, GPER1, ETV5, FCGRT
